Organism: Arabidopsis thaliana
Source: Gene Ontology annotations
Aspect: molecular function
Evidence codes: IDA direct assay

Genes annotated directly (1):
- GLIP2 (GDSL-motif lipase 2): enables, IDA PMID:19146828

GO term: arylesterase activity
Catalysis of the reaction: a phenyl acetate + H2O = a phenol + acetate.
Identifier: GO:0004064
Parent terms: is a carboxylic ester hydrolase activity
